Disease: Reflex, Acoustic, Abnormal
Species: Homo sapiens
Database: DisGeNET, curated associations
UMLS: C0522345
Class: Finding

Associated genes (5):
- ABAT (4-aminobutyrate aminotransferase): score 0.30; CTD; 1 papers
- CHRNB2 (cholinergic receptor nicotinic beta 2 subunit): score 0.30; CTD; 1 papers
- PMP22 (peripheral myelin protein 22): score 0.30; CTD; 1 papers
- ATXN7 (ataxin 7): score 0.30; CTD; 1 papers
- TTPA (alpha tocopherol transfer protein): score 0.30; CTD; 1 papers
